Organism: Homo sapiens
Source: Enrichr library Rare Diseases AutoRIF Gene Lists
Set type: genes associated with a disease
Resource: https://amp.pharm.mssm.edu/geneshot/

Genes (106):
ABCC9, ACE, ACR, ADRB2, AFP, AGA, AKT1, ANG, ARG1, ASL, ATP1A1, ATP1A2, ATP1B1, ATP1B2, ATP1B4, ATP6V0A4, BCR, C3, CA2, CACNA1A, CACNA1C, CACNA1D, CACNA1E, CACNA1F, CACNA1H,
CACNA1S, CACNB4, CAV1, CAV2, CFTR, CHM, CIC, CLC, CLCN1, COIL, CSTB, CYP11B1, DENND2B, FTL, FXYD1, G6PD, GABRA3, GALE, GK, HP, HRAS, IAPP, INA, ITPR1, KCNA4,
KCNC4, KCNE1, KCNE2, KCNE3, KCNE4, KCNH4, KCNJ10, KCNJ11, KCNJ12, KCNJ14, KCNJ18, KCNJ2, KCNJ8, KCNMA1, KCNN1, KCNN2, KCNN3, KCNN4, KCNQ3, KCNQ5, LSS, LTK, MSN, MTM1, NAV1,
PAM, PAPPA, PGD, PKD2, POLI, POMC, PRKN, PRRT2, PTH, RAN, REN, RHO, RYR1, RYR2, RYR3, SCN4A, SLA, SLC12A1, SLC12A3, SLC45A2, SLC4A4, SRC, SRI, SSB, STAC3,
STAM, TG, TPO, TRIO, TSHR, WNK4

Set: Hypokalemic periodic paralysis
